Compound: WAY-629256
Species: Homo sapiens
Database: Probes & Drugs

Targets (9):
- NFKB1 (nuclear factor kappa B subunit 1): biochemical pActivity 5.38
- FFP: biochemical pActivity 4.7
- NPC1 (NPC intracellular cholesterol transporter 1): biochemical pActivity 5.5
- ALDH1A1 (aldehyde dehydrogenase 1 family member A1): biochemical pActivity 4.95
- RORC (RAR related orphan receptor C): biochemical pActivity 5.1
- RELA (RELA proto-oncogene, NF-kB subunit): biochemical pActivity 5.38
- RAB9A (RAB9A, member RAS oncogene family): biochemical pActivity 5.5
- NFKB2 (nuclear factor kappa B subunit 2): biochemical pActivity 5.38
- MAPT (microtubule associated protein tau): biochemical pActivity 4.75
